Compound: GLATIRAMER
Species: Homo sapiens
Database: DGIdb

Targets (7):
- CCR5 (C-C motif chemokine receptor 5): PharmGKB
- CLEC16A (C-type lectin domain containing 16A): PharmGKB
- EOMES (eomesodermin): PharmGKB
- HLA-DRB1 (major histocompatibility complex, class II, DR beta 1): PharmGKB, TTD
- IFNAR1 (interferon alpha and beta receptor subunit 1): PharmGKB
- PVT1 (Pvt1 oncogene): PharmGKB
- TGFB1 (transforming growth factor beta 1): PharmGKB
